Relations of Homo sapiens TES in MSigDB transcription factor motif sets, through Pathway Commons

TES has its expression controlled by ATF3; LEF1; SRF.